GO term: branched-chain amino acid transmembrane transporter activity
Species: Homo sapiens
Database: Gene Ontology annotations
Description: Enables the transfer of branched-chain amino acids from one side of a membrane to the other. Branched-chain amino acids are amino acids with a branched carbon skeleton without rings.
Identifier: GO:0015658
Synonyms: branched-chain aliphatic amino acid transmembrane transporter activity; branched-chain aliphatic amino acid transporter activity
Parent terms: is a carboxylic acid transmembrane transporter activity
Child terms with annotated genes: L-valine transmembrane transporter activity (1); L-isoleucine transmembrane transporter activity (3); L-leucine transmembrane transporter activity (7); branched-chain amino acid:sodium symporter activity (2)
Aspect: molecular function
Evidence codes: IBA biological aspect of ancestor; IEA electronic annotation; ISS sequence or structural similarity

Genes annotated directly (1):
- SLC25A44 (solute carrier family 25 member 44): enables, IEA; ISS; IBA

Further genes annotated to more specific terms (10):
SLC6A15, SLC7A4, SLC7A8, SLC38A9, SLC7A5, SLC43A1, SLC6A20, SLC43A2, SLC3A2, SLC6A14
